Organism: Homo sapiens
Source: Harmonizome dataset TargetScan Predicted Conserved microRNA Targets
Set type: microRNA
Association: target gene-microRNA associations predicted using conserved miRNA seed sequences
Measurement: association by computational motif search

Genes (147):
- HOXA9 (homeobox A9)
- AARD (alanine and arginine rich domain containing protein)
- PITPNM3 (PITPNM family member 3)
- PGP (phosphoglycolate phosphatase)
- RAP2A (RAP2A, member of RAS oncogene family)
- GTPBP8 (GTP binding protein 8)
- EYA4 (EYA transcriptional coactivator and phosphatase 4)
- FBXO28 (F-box protein 28)
- RFWD3 (ring finger and WD repeat domain 3)
- UST (uronyl 2-sulfotransferase)
- TIPRL (TOR signaling pathway regulator)
- USP10 (ubiquitin specific peptidase 10)
- ANKRD44 (ankyrin repeat domain 44)
- NECTIN2 (nectin cell adhesion molecule 2)
- DZIP3 (DAZ interacting zinc finger protein 3)
- INTS2 (integrator complex subunit 2)
- SOX11 (SRY-box transcription factor 11)
- RAB9B (RAB9B, member RAS oncogene family)
- NMT1 (N-myristoyltransferase 1)
- HS3ST4 (heparan sulfate-glucosamine 3-sulfotransferase 4)
- CACNA1C (calcium voltage-gated channel subunit alpha1 C)
- SLC26A7 (solute carrier family 26 member 7)
- IKZF4 (IKAROS family zinc finger 4)
- DMBX1 (diencephalon/mesencephalon homeobox 1)
- UNC5C (unc-5 netrin receptor C)
- PLAU (plasminogen activator, urokinase)
- TENM3 (teneurin transmembrane protein 3)
- GNPNAT1 (glucosamine-phosphate N-acetyltransferase 1)
- SAR1A (secretion associated Ras related GTPase 1A)
- ARNT (aryl hydrocarbon receptor nuclear translocator)
- ST8SIA5 (ST8 alpha-N-acetyl-neuraminide alpha-2,8-sialyltransferase 5)
- SAP18 (Sin3A associated protein 18)
- ATAD2B (ATPase family AAA domain containing 2B)
- AMD1 (adenosylmethionine decarboxylase 1)
- RGS9BP (regulator of G protein signaling 9 binding protein)
- PDE5A (phosphodiesterase 5A)
- AAK1 (AP2 associated kinase 1)
- BCLAF3 (BCLAF1 and THRAP3 family member 3)
- SLC25A42 (solute carrier family 25 member 42)
- LRP4 (LDL receptor related protein 4)
- TIFAB (TIFA inhibitor)
- COPS2 (COP9 signalosome subunit 2)
- KIAA0232 (KIAA0232)
- BTBD9 (BTB domain containing 9)
- LARP1 (La ribonucleoprotein 1, translational regulator)
- ZBTB33 (zinc finger and BTB domain containing 33)
- CREB5 (cAMP responsive element binding protein 5)
- WDR81 (WD repeat domain 81)
- FAM8A1 (family with sequence similarity 8 member A1)
- STN1 (STN1 subunit of CST complex)
- SCAI (suppressor of cancer cell invasion)
- KAT6B (lysine acetyltransferase 6B)
- NREP (neuronal regeneration related protein)
- NBEA (neurobeachin)
- NUFIP2 (nuclear FMR1 interacting protein 2)
- RAB11FIP4 (RAB11 family interacting protein 4)
- DIP2B (DIP2 acetate--CoA ligase B (putative))
- MFN1 (mitofusin 1)
- PIK3CD (phosphatidylinositol-4,5-bisphosphate 3-kinase catalytic subunit delta)
- ASB13 (ankyrin repeat and SOCS box containing 13)
- XPNPEP2 (X-prolyl aminopeptidase 2)
- KIAA0319 (KIAA0319)
- IL13 (interleukin 13)
- DNAJC21 (DnaJ heat shock protein family (Hsp40) member C21)
- LAMTOR3 (late endosomal/lysosomal adaptor, MAPK and MTOR activator 3)
- TMEM135 (transmembrane protein 135)
- DCUN1D3 (defective in cullin neddylation 1 domain containing 3)
- B3GNT9 (UDP-GlcNAc:betaGal beta-1,3-N-acetylglucosaminyltransferase 9)
- BSN (bassoon presynaptic cytomatrix protein)
- CLDN8 (claudin 8)
- RBMS1 (RNA binding motif single stranded interacting protein 1)
- PCSK6 (proprotein convertase subtilisin/kexin type 6)
- SHANK2 (SH3 and multiple ankyrin repeat domains 2)
- PPARA (peroxisome proliferator activated receptor alpha)
- SYT6 (synaptotagmin 6)
- CAMKK1 (calcium/calmodulin dependent protein kinase kinase 1)
- MSRB3 (methionine sulfoxide reductase B3)
- ZXDC (ZXD family zinc finger C)
- SMIM12 (small integral membrane protein 12)
- FANCD2 (FA complementation group D2)
- LEF1 (lymphoid enhancer binding factor 1)
- GABRA4 (gamma-aminobutyric acid type A receptor subunit alpha4)
- SPATS2L (spermatogenesis associated serine rich 2 like)
- SEC62 (SEC62 preprotein translocation factor)
- SPIN1 (spindlin 1)
- MS4A2 (membrane spanning 4-domains A2)
- BHLHE41 (basic helix-loop-helix family member e41)
- ZC3HAV1 (zinc finger CCCH-type containing, antiviral 1)
- AGPAT3 (1-acylglycerol-3-phosphate O-acyltransferase 3)
- GPR12 (G protein-coupled receptor 12)
- RBBP4 (RB binding protein 4, chromatin remodeling factor)
- CLCN5 (Cl-/H+ antiporter 5)
- USP46 (ubiquitin specific peptidase 46)
- MR1 (major histocompatibility complex, class I-related)
- ATG4C (autophagy related 4C cysteine peptidase)
- ATXN10 (ataxin 10)
- JMY (junction mediating and regulatory protein, p53 cofactor)
- ANKRD40 (ankyrin repeat domain 40)
- NDP (norrin cystine knot growth factor NDP)
- PAIP2B (poly(A) binding protein interacting protein 2B)
- MVB12B (multivesicular body subunit 12B)
- PPIA (peptidylprolyl isomerase A)
- HNRNPA2B1 (heterogeneous nuclear ribonucleoprotein A2/B1)
- SPATA18 (spermatogenesis associated 18)
- FKTN (fukutin)
- FOXP2 (forkhead box P2)
- HNRNPA3 (heterogeneous nuclear ribonucleoprotein A3)
- C15orf32 (chromosome 15 putative open reading frame 32)
- RASSF8 (Ras association domain family member 8)
- SMAD4 (SMAD family member 4)
- GALNT17 (polypeptide N-acetylgalactosaminyltransferase 17)
- PKP1 (plakophilin 1)
- NAA50 (N-alpha-acetyltransferase 50, NatE catalytic subunit)
- TMEM33 (transmembrane protein 33)
- DCC (DCC netrin 1 receptor)
- MAP3K20 (mitogen-activated protein kinase kinase kinase 20)
- ACVR2B (activin A receptor type 2B)
- SIN3A (SIN3 transcription regulator family member A)
- MAP3K1 (mitogen-activated protein kinase kinase kinase 1)
- STK38L (serine/threonine kinase 38 like)
- TRHDE (thyrotropin releasing hormone degrading enzyme)
- RABL3 (RAB, member of RAS oncogene family like 3)
- R3HDM2 (R3H domain containing 2)
- ARHGAP26 (Rho GTPase activating protein 26)
- CYB561D1 (cytochrome b561 family member D1)
- MSI1 (musashi RNA binding protein 1)
- CPEB4 (cytoplasmic polyadenylation element binding protein 4)
- NETO1 (neuropilin and tolloid like 1)
- ZIC4 (Zic family zinc finger 4)
- STX6 (syntaxin 6)
- CBX5 (chromobox 5)
- PCGF3 (polycomb group ring finger 3)
- ST8SIA2 (ST8 alpha-N-acetyl-neuraminide alpha-2,8-sialyltransferase 2)
- MAPK1IP1L (mitogen-activated protein kinase 1 interacting protein 1 like)
- SLC26A9 (solute carrier family 26 member 9)
- MCTS1 (MCTS1 re-initiation and release factor)
- FOXP1 (forkhead box P1)
- KDM5A (lysine demethylase 5A)
- CAMK2D (calcium/calmodulin dependent protein kinase II delta)
- EVI5 (ecotropic viral integration site 5)
- SNTB1 (syntrophin beta 1)
- MEX3A (mex-3 RNA binding family member A)
- RRP15 (ribosomal RNA processing 15 homolog)
- SYNCRIP (synaptotagmin binding cytoplasmic RNA interacting protein)
- XIAP (X-linked inhibitor of apoptosis)
- ZNF275 (zinc finger protein 275)
- BNC2 (basonuclin zinc finger protein 2)

Gene list: hsa-miR-4764-3p
Link: http://www.targetscan.org/cgi-bin/targetscan/vert_70/targetscan.cgi?mirg=hsa-miR-4764-3p
